GO term: Cry-Per complex
Species: Macaca mulatta
Database: Gene Ontology annotations
Description: Nuclear transcriptional repressor complex that is capable of negatively regulating CLOCK-BMAL-dependent transactivation of genes in a delayed negative feedback manner which generates circadian rhythms.
Identifier: GO:1990512
Parent terms: is a transcription repressor complex; is a nuclear protein-containing complex
Aspect: cellular component
Evidence codes: IEA electronic annotation

Genes annotated directly (2):
- PASD1 (PAS domain containing repressor 1): part of, IEA
- CRY2 (cryptochrome circadian regulator 2): part of, IEA
